Disease: CORTICOSTERONE METHYLOXIDASE TYPE II DEFICIENCY
Species: Rattus norvegicus
Database: Rat Genome Database disease ontology annotations
Description: This disease is an autosomal recessive disorder caused by a defect in the final biochemical step of aldosterone biosynthesis, the 18-hydroxylation of 18-hydroxycorticosterone (18-OHB) to aldosterone. This enzymatic defect results in decreased aldosterone and salt-wasting associated with an increased serum ratio of 18-OHB to aldosterone. In CMO II deficiency, aldosterone can be low or normal, but at the expense of increased secretion of 18-OHB.
Identifier: DOID:9008415
Synonyms: ALDOSTERONE DEFICIENCY II; CMO II DEFICIENCY; CORTICOSTERONE METHYLOXIDASE TYPE 2 DEFICIENCY; FHHA1B; HYPERRENINEMIC HYPOALDOSTERONISM, FAMILIAL, 1B; Hypoaldosteronism, congenital, due to CMO II deficiency
Parent terms: is a autosomal recessive disease; is a Hypoaldosteronism
Evidence codes: ISO sequence orthology

Genes annotated directly (1):
- Cyp11b3 (cytochrome P450, family 11, subfamily b, polypeptide 3): ISO from OMIM; ISO from ClinVar PMID:10720073
